# excitatory extracellular ligand-gated monoatomic ion channel activity

Organism: Xenopus tropicalis
Source: Gene Ontology annotations
Aspect: molecular function
Evidence codes: IBA biological aspect of ancestor

Enables the transmembrane transfer of an ion by a channel that opens when a specific extracellular ligand has been bound by the channel complex or one of its constituent parts, where channel opening contributes to an increase in membrane potential.

Genes annotated directly: enables, IBA (4):
- glra1 (glycine receptor alpha 1)
- glra2 (glycine receptor alpha 2)
- glra3 (glycine receptor alpha 3)
- glrb (glycine receptor beta)

Further genes annotated to more specific terms (26):
- chrna1 (cholinergic receptor, nicotinic alpha 1)
- chrna1.2 (cholinergic receptor, nicotinic, alpha 1 (muscle), gene 2)
- chrna10 (cholinergic receptor nicotinic alpha 10 subunit)
- chrna2 (cholinergic receptor, nicotinic alpha 2)
- chrna3l (cholinergic receptor, nicotinic alpha 3 like)
- chrna4 (cholinergic receptor, nicotinic alpha 4)
- chrna5 (cholinergic receptor nicotinic alpha 5 subunit)
- chrna6 (cholinergic receptor, nicotinic alpha 6)
- chrna7 (cholinergic receptor, nicotinic alpha 7)
- chrna9 (cholinergic receptor, nicotinic alpha 9)
- chrnb1 (cholinergic receptor, nicotinic beta 1)
- chrnb2 (cholinergic receptor nicotinic beta 2 subunit)
- chrnb3 (cholinergic receptor, nicotinic beta 3)
- chrnb4 (cholinergic receptor, nicotinic beta 4)
- chrnd (cholinergic receptor, nicotinic delta)
- chrne (cholinergic receptor, nicotinic epsilon)
- chrng (cholinergic receptor, nicotinic gamma)
- LOC100487782 (neuronal acetylcholine receptor subunit alpha-7)
- LOC101732933
- p2rx1 (purinergic receptor P2X, ligand gated ion channel, 1)
- p2rx2 (purinergic receptor P2X, ligand gated ion channel, 2)
- p2rx4 (purinergic receptor P2X, ligand gated ion channel, 4)
- p2rx5 (purinergic receptor P2X, ligand gated ion channel, 5)
- p2rx6 (purinergic receptor P2X 6)
- p2rx7 (purinergic receptor P2X, ligand gated ion channel, 7)
- p2rx7.2 (P2X purinoceptor 7 gene 2)

Identifier: GO:0005231
Parent terms: is a extracellular ligand-gated monoatomic ion channel activity
Child terms with annotated genes: extracellularly ATP-gated monoatomic cation channel activity (7); extracellularly glycine-gated ion channel activity (4); acetylcholine-gated monoatomic cation-selective channel activity (19)
